Ruijs-Aalfs syndrome
Homo sapiens, Alliance of Genome Resources disease annotations

A syndrome characterized by genomic instability and susceptibility toward early onset hepatocellular carcinoma that has material basis in homozygous or compound heterozygous mutation in SPRTN on 1q42.2.

Identifier: DOID:0111264
Synonyms: progeroid features-hepatocellular carcinoma predisposition syndrome; RJALS
Parent terms: is a autosomal recessive disease; is a syndrome; is a progeria; is a hepatocellular carcinoma; is a Genomic Instability; is a Growth Disorders
Evidence codes: IAGP association of genotype and phenotype

Associated genes (1):
- SPRTN (SprT-like N-terminal domain): implicated, IAGP
